# protein localization to spindle pole body

Organism: Saccharomyces cerevisiae S288C
Source: Gene Ontology annotations
Aspect: biological process
Evidence codes: IEA electronic annotation; IMP mutant phenotype; NAS non-traceable author statement

A process in which a protein is transported to, or maintained at, the spindle pole body.

Genes annotated directly (3):
- BBP1 (Bbp1p): involved in, IMP (has input MPS2) PMID:11952896; IMP (has input CDC5) PMID:14767068; NAS PMID:28356353
- MPS2 (Mps2p): involved in, IMP (has input MPS3; has input CDC31) PMID:16923827; NAS PMID:28356353; IEA
- KIN4 (putative serine/threonine protein kinase KIN4): involved in, IMP (has input BFA1) PMID:24850890

Complexes and other annotated entities (3):
- MPS2-BBP1 spindle pole body anchor complex: involved in, NAS PMID:28356353
- RSC chromatin remodelling complex, variant RSC1: acts upstream of or within, IMP (has input NBP1; has input NDC1) PMID:29875260
- RSC chromatin remodelling complex, variant RSC2: acts upstream of or within, IMP (has input NBP1; has input NDC1) PMID:29875260

Further genes annotated to more specific terms (13):
- DAD1 (Dad1p)
- DAD3 (Dad3p)
- DAD2 (Dad2p)
- SPC34 (Spc34p)
- BIK1 (Bik1p)
- SPC110 (Spc110p)
- ASK1 (Ask1p)
- HSK3 (Hsk3p)
- DUO1 (Duo1p)
- KAR3 (Kar3p)
- DAD4 (Dad4p)
- DAM1 (Dam1p)
- SPC19 (Spc19p)

Identifier: GO:0071988
Synonyms: protein localisation to spindle pole body
Parent terms: is a protein localization to microtubule organizing center
Child terms with annotated genes: establishment of protein localization to spindle pole body (11); protein localization to mitotic spindle pole body (13)
